GO0071407 cellular response to organic cyclic compound
Rattus norvegicus, miEAA, miRWalk GO mature

microRNAs (2):
rno-miR-221-3p, rno-miR-222-3p
